# Differentiated cells, Blood

Organism: Mus musculus
Source: singleCellBase
Tissue: Blood

Markers, PMID 32234482 (4):
- Neurod6 (neurogenic differentiation 6)
- Pou3f1 (POU domain, class 3, transcription factor 1)
- Satb2 (special AT-rich sequence binding protein 2)
- Sox11 (SRY (sex determining region Y)-box 11)

Subtypes: Differentiating pyns
Papers: Cortical Neural Stem Cell Lineage Progression Is Regulated by Extrinsic Signaling Molecule Sonic Hedgehog
